gata1
Homo sapiens, Harmonizome dataset GeneRIF Biological Term Annotations

GATA binding protein 1 (globin transcription factor 1). This gene encodes a protein which belongs to the GATA family of transcription factors. The protein plays an important role in erythroid development by regulating the switch of fetal hemoglobin to adult hemoglobin. Mutations in this gene have been associated with X-linked dyserythropoietic anemia and thrombocytopenia. [provided by RefSeq, Jul 2008] (NCBI Entrez Gene Database, 2623)

Set type: biological term
Association: gene-biological term associations from literature-supported statements describing functions of genes
Measurement: association by literature curation

Genes (101):
- HBG2 (hemoglobin subunit gamma 2)
- HLA-E (major histocompatibility complex, class I, E)
- LMO2 (LIM domain only 2)
- GSTP1 (glutathione S-transferase pi 1)
- MED1 (mediator complex subunit 1)
- NME1 (NME/NM23 nucleoside diphosphate kinase 1)
- BAD (BCL2 associated agonist of cell death)
- JUN (Jun proto-oncogene, AP-1 transcription factor subunit)
- STAT3 (signal transducer and activator of transcription 3)
- HEY1 (hes related family bHLH transcription factor with YRPW motif 1)
- AHSP (alpha hemoglobin stabilizing protein)
- HIF1A (hypoxia inducible factor 1 subunit alpha)
- AGGF1 (angiogenic factor with G-patch and FHA domains 1)
- HBB (hemoglobin subunit beta)
- FCER2 (Fc epsilon receptor II)
- ITGAV (integrin subunit alpha V)
- TNF (tumor necrosis factor)
- SP7 (Sp7 transcription factor)
- NR1I2 (nuclear receptor subfamily 1 group I member 2)
- PDGFRA (platelet derived growth factor receptor alpha)
- ERG (ETS transcription factor ERG)
- CDA (cytidine deaminase)
- SPI1 (Spi-1 proto-oncogene)
- TBXA2R (thromboxane A2 receptor)
- HES1 (hes family bHLH transcription factor 1)
- PRDX3 (peroxiredoxin 3)
- HSPA1B (heat shock protein family A (Hsp70) member 1B)
- MIR146B (microRNA 146b)
- ETV6 (ETS variant transcription factor 6)
- HOXA10 (homeobox A10)
- VDR (vitamin D receptor)
- SLC19A1 (solute carrier family 19 member 1)
- MTOR (mechanistic target of rapamycin kinase)
- ZNF521 (zinc finger protein 521)
- NOTCH1 (notch receptor 1)
- ZNF268 (zinc finger protein 268)
- TLN1 (talin 1)
- IL6 (interleukin 6)
- BCL11A (BCL11 transcription factor A)
- MIR138-2 (microRNA 138-2)
- HSPA4 (heat shock protein family A (Hsp70) member 4)
- AKT1 (AKT serine/threonine kinase 1)
- GFI1B (growth factor independent 1B transcriptional repressor)
- PDGFA (platelet derived growth factor subunit A)
- HBG1 (hemoglobin subunit gamma 1)
- SP1 (Sp1 transcription factor)
- TFCP2 (transcription factor CP2)
- NEWENTRY
- VEGFA (vascular endothelial growth factor A)
- THPO (thrombopoietin)
- IL33R (interleukin 33 receptor)
- CXCL12 (C-X-C motif chemokine ligand 12)
- EDRF1 (erythroid differentiation regulatory factor 1)
- PDE3A (phosphodiesterase 3A)
- NFE2 (nuclear factor, erythroid 2)
- SPTA1 (spectrin alpha, erythrocytic 1)
- WT1 (WT1 transcription factor)
- PBXIP1 (PBX homeobox interacting protein 1)
- BRD3 (bromodomain containing 3)
- PIAS3 (protein inhibitor of activated STAT 3)
- CCL24 (C-C motif chemokine ligand 24)
- PRG2 (proteoglycan 2, pro eosinophil major basic protein)
- DICER1 (dicer 1, ribonuclease III)
- CCNT1 (cyclin T1)
- KLF1 (KLF transcription factor 1)
- IKZF1 (IKAROS family zinc finger 1)
- CCR3 (C-C motif chemokine receptor 3)
- BIRC5 (baculoviral IAP repeat containing 5)
- HSPB1 (heat shock protein family B (small) member 1)
- GATA2 (GATA binding protein 2)
- MAPK14 (mitogen-activated protein kinase 14)
- SP3 (Sp3 transcription factor)
- PRDX5 (peroxiredoxin 5)
- TP73 (tumor protein p73)
- FLI1 (Fli-1 proto-oncogene, ETS transcription factor)
- STAT5A (signal transducer and activator of transcription 5A)
- TAC3 (tachykinin precursor 3)
- POU2F1 (POU class 2 homeobox 1)
- CDC6 (cell division cycle 6)
- SMARCA4 (SWI/SNF related BAF chromatin remodeling complex subunit ATPase 4)
- ACKR2 (atypical chemokine receptor 2)
- GP6 (glycoprotein VI platelet)
- EPO (erythropoietin)
- ZNF148 (zinc finger protein 148)
- TP53 (tumor protein p53)
- SKI (SKI proto-oncogene)
- CBFA2T3 (CBFA2/RUNX1 partner transcriptional co-repressor 3)
- DACH1 (dachshund family transcription factor 1)
- CDKN1A (cyclin dependent kinase inhibitor 1A)
- RPS19 (ribosomal protein S19)
- HEMGN (hemogen)
- PLK2 (polo like kinase 2)
- CXCR4 (C-X-C motif chemokine receptor 4)
- GATA1 (GATA binding protein 1)
- IL4 (interleukin 4)
- SLC22A1 (solute carrier family 22 member 1)
- ZFPM1 (zinc finger protein, FOG family member 1)
- CASP3 (caspase 3)
- RUNX1 (RUNX family transcription factor 1)
- PPOX (protoporphyrinogen oxidase)
- IL1B (interleukin 1 beta)
